Organism: Sus scrofa
Source: Gene Ontology annotations
Aspect: molecular function
Evidence codes: IBA biological aspect of ancestor; IEA electronic annotation; ISS sequence or structural similarity

Genes annotated directly (7):
- ABCD3 (ATP binding cassette subfamily D member 3): enables, IEA; IBA
- ABCD4 (ATP binding cassette subfamily D member 4): enables, IBA
- FABP4 (fatty acid binding protein 4): enables, ISS; IEA
- MFSD2A (MFSD2 lysolipid transporter A, lysophospholipid): enables, IEA
- SLC27A6 (solute carrier family 27 member 6): enables, IBA
- SLC2A1 (solute carrier family 2 member 1): enables, IEA
- UCP2 (uncoupling protein 2): enables, ISS

Genes annotated directly: enables, IBA; IEA (5):
ABCD1, ABCD2, SLC27A1, SLC27A4, SLC27A5

GO term: long-chain fatty acid transmembrane transporter activity
Enables the transfer of a long-chain fatty acid from one side of a membrane to the other. A long-chain fatty acid has an aliphatic tail containing 13 to 22 carbons.
Identifier: GO:0005324
Parent terms: is a fatty acid transmembrane transporter activity
Child terms with annotated genes: oleate transmembrane transporter activity (1)
